ZNF354C (zinc finger protein 354C)
Homo sapiens, ChEA3 tissue library, retina

Content: genes co-expressed with the factor in samples of this tissue

Co-expressed genes (300):
TOP2B, ZNF608, PDIK1L, EPC2, ACVR2A, EPM2AIP1, PAN3, CSRNP3, MEIS1, TTC21B, NRCAM, KMT5B, ZFP62, PCM1, ADGRB3, THSD7A, CREB1, RFX3, USP47, GRIA4, CRB1, CRBN, FBXW7, MAGI1, MATR3,
BHLHE22, ZDHHC17, ARMC8, AKT3, ZNF454, FAM184A, PHIP, ZNF596, CLASP2, STOX2, ZNF510, RNF144A, KAT6A, SAMTOR, CXXC4, PURG, ZNF662, STAG1, DPY19L2, N4BP2, MAPK8, CASD1, NBEA, ZNF502, ZBTB10,
DCLK2, P2RY1, ZNF292, ARHGEF26, C2CD5, CNTRL, RP3-403A15.5, POU2F1, ZNF248, SSBP2, FZD3, CHD7, ZNF678, SRGAP3, ZNF385D, NUDT3, ZNF518A, RBM12B, UBN2, CPSF6, MSL2, SENP7, GPM6A, ANGPTL1, ZNF704,
ZNF33A, RSBN1, ADAM22, DOP1A, KAT6B, MEGF10, LRRTM3, ZNF879, RORB, LGR4, EPB41, TRDMT1, SF3B1, MED13L, PTPRO, ADGRL2, CENPC, CREBZF, AGO4, NCAM1, KIDINS220, FRYL, MAGI3, ZNF197, KIAA1958,
CASTOR3P, ZNF638, GTF2I, NR2E1, TNKS, ZNF10, GLCCI1, TRIM33, PRDM13, B3GALT2, ZNF654, PGAP1, RP11-213G2.3, ZNF84, NEUROG2, ADGRL3, PTPRD, STXBP5L, SORCS1, CCNT2, MARK1, ZKSCAN7, XPA, ZNF660, ARID4B,
ZSCAN23, WDFY3, CNOT6L, DCAF17, DENND11, JAKMIP2, NHLRC2, RNF146, SNAPC3, ARHGAP21, SLCO5A1, TRIM24, RSF1, PPM1L, KIF1B, INPP5F, ZXDC, ZEB2, ATF2, NWD2, FUT9, MLLT10, QTMAN, KLF12, SP4,
REV1, RCOR3, SMARCAD1, TRIB2, STRBP, PTBP2, SOX2, HECTD2, PPIEL, GRIP1, CCDC88A, KBTBD2, GTF2IRD2B, ZEB1, LHX9, ILDR2, LSM11, AASDH, NR2C2, CH17-64J14.4, ZBED8, STAU2, SLC35F1, DCLK1, ZBTB18,
TET1, TMEM170B, REPS1, NSD3, MAP1B, PTPRG, NRXN1, PLCL2, GRIA2, GDAP1, PCMTD1, PLEKHA8, ZNF644, ID4, LCORL, C9orf72, ZMYM2, RGS8, CARF, OLFM3, FBXO3, GPBP1, NAA16, HFM1, ST18,
CDH12P2, USP42, TRIM13, RASGEF1B, ZNF572, EMSY, MAB21L1, BBIP1, FAM184B, PLPPR1, ANKRD20A2P, BLTP1, SORCS2, CLVS1, ZNF33B, NIN, MOB3B, UBR5, PPP1R9A, C3orf70, PHF3, PUM1, SLC4A8, NKTR, SATB1,
SYT6, PDS5B, KCNA3, RASA2, ZSWIM5, CCDC89, SECISBP2, ZNF138, HEATR5B, ZBTB37, ZBTB41, CCDC191, AF186192.5, TTC32, ATF7IP, ZNF214, RIMBP2, CILK1, ZNF141, SPAST, CAMK4, KDR, P2RY12, ADGRA1, PTPRZ1,
ATAD2B, PLXNC1, HEYL, RUFY3, CCDC39, GRM3, TRIM2, MON2, RLF, CRACD, TTLL7, KBTBD6, DACH1, TSPYL5, CELF2, FGF9, LRRN3, TIA1, EML1, YTHDC1, TRIM52, KCNMB4, INTS8, FUBP1, CADPS,
TMTC2, PHF10, MYB, COA5, THAP9, CAND1, ELF2, OSGEPL1, SLC25A27, BRAF, SUGT1, EPM2A, STON1, DHX36, UBA5, SEMA6A, RGS16, RALYL, SETD2, SNRPGP10, PCDH8, BOD1L1, ACVR2B, KIAA0232, PTAR1
